Organism: Homo sapiens
Source: miEAA, GO Annotations indirect mature

microRNAs (8):
- hsa-miR-194-5p
- hsa-let-7c-5p
- hsa-miR-34a-5p
- hsa-miR-106a-5p
- hsa-miR-503-3p
- hsa-miR-98-5p
- hsa-miR-19a-3p
- hsa-miR-200c-3p

microRNA set: negative regulation of cytokine activity (GO:0060302)
